Organism: Macaca mulatta
Source: Gene Ontology annotations
Aspect: cellular component
Evidence codes: IBA biological aspect of ancestor; IEA electronic annotation

Genes annotated directly (4):
- ASH2L (ASH2 like, histone lysine methyltransferase complex subunit): part of, IEA; IBA
- CXXC1 (CXXC finger protein 1): part of, IEA; IBA
- F6RTA2: part of, IBA
- SETD1A (SET domain containing 1A, histone lysine methyltransferase): part of, IEA; IBA

Genes annotated directly: part of, IBA; IEA (4):
SETD1B, WDR5, WDR82, BOD1L1

Genes annotated directly: part of, IEA (8):
- BOD1 (biorientation of chromosomes in cell division 1)
- DIDO1 (death inducer-obliterator 1)
- DPY30 (dpy-30 histone methyltransferase complex regulatory subunit)
- DYDC1 (DPY30 domain containing 1)
- DYDC2 (DPY30 domain containing 2)
- HCFC1 (host cell factor C1)
- HCFC2 (host cell factor C2)
- RBBP5 (RB binding protein 5, histone lysine methyltransferase complex subunit)

GO term: Set1C/COMPASS complex
A conserved protein complex that catalyzes methylation of histone H3. In Saccharomyces the complex contains Shg1p, Sdc1p, Swd1p, Swd2p, Swd3p, Spp1p, Bre2p, and the trithorax-related Set1p; in mammals it contains the catalytic subunit (SETD1A or SETD1B), WDR5, WDR82, RBBP5, ASH2L/ASH2, CXXC1/CFP1, HCFC1 and DPY30.
Identifier: GO:0048188
Synonyms: COMPASS complex; Set1/COMPASS complex; Set1C
Parent terms: is a histone methyltransferase complex
